# lung vasculature development (GO:0060426)

Organism: Rattus norvegicus
Source: miEAA, GO Annotations indirect mature

microRNAs (10):
- rno-miR-1-3p
- rno-miR-150-5p
- rno-miR-200a-5p
- rno-miR-200b-5p
- rno-miR-200c-5p
- rno-miR-203a-3p
- rno-miR-206-3p
- rno-miR-29a-3p
- rno-miR-29b-3p
- rno-miR-320-3p
